Organism: Mus musculus
Source: miEAA, GO Annotations mature

microRNAs (1):
mmu-miR-22-3p

microRNA set: positive regulation of dendritic cell differentiation (GO:2001200)
